# HP_DECREASED_LEVEL_OF_COENZYME_Q10_IN_SKELETAL_MUSCLE

Organism: Homo sapiens
Source: MSigDB 2026.2.Hs, Human Phenotype Ontology

Decreased level of coenzyme Q10 in skeletal muscle. Reduced amount of coenzyme Q10,a naturally occurring quinone, in skeletal muscle tissue. [PMID:16400613]

Members (6):
- APTX (aprataxin)
- COQ2 (coenzyme Q2, polyprenyltransferase)
- COQ4 (coenzyme Q4)
- COQ8A (coenzyme Q8A)
- COQ9 (coenzyme Q9)
- PDSS2 (decaprenyl diphosphate synthase subunit 2)

Exact source: HP:0034369
